TNFSF13
Homo sapiens, miEAA, miRTarBase mature

microRNAs (4):
hsa-miR-145-5p, hsa-miR-192-5p, hsa-miR-375-3p, hsa-miR-383-5p
